microRNA set: DNA nuclease activity (GO:0004536)
Species: Homo sapiens
Database: miEAA, GO Annotations indirect mature

microRNAs (77):
- hsa-miR-1184
- hsa-miR-1236-3p
- hsa-miR-1237-5p
- hsa-miR-1238-5p
- hsa-miR-124-3p
- hsa-miR-1255b-2-3p
- hsa-miR-1285-3p
- hsa-miR-1292-3p
- hsa-miR-1296-3p
- hsa-miR-1587
- hsa-miR-196a-3p
- hsa-miR-296-3p
- hsa-miR-3187-5p
- hsa-miR-328-5p
- hsa-miR-335-5p
- hsa-miR-339-5p
- hsa-miR-3620-5p
- hsa-miR-378g
- hsa-miR-3915
- hsa-miR-3928-3p
- hsa-miR-3929
- hsa-miR-3937
- hsa-miR-421
- hsa-miR-4428
- hsa-miR-4429
- hsa-miR-4447
- hsa-miR-4472
- hsa-miR-4476
- hsa-miR-4478
- hsa-miR-4481
- hsa-miR-4488
- hsa-miR-4492
- hsa-miR-4498
- hsa-miR-4505
- hsa-miR-4533
- hsa-miR-4656
- hsa-miR-4675
- hsa-miR-4691-5p
- hsa-miR-4697-5p
- hsa-miR-4725-5p
- hsa-miR-4741
- hsa-miR-4745-5p
- hsa-miR-4758-5p
- hsa-miR-485-5p
- hsa-miR-5001-5p
- hsa-miR-505-3p
- hsa-miR-508-5p
- hsa-miR-5189-5p
- hsa-miR-5787
- hsa-miR-589-5p
- hsa-miR-612
- hsa-miR-6512-3p
- hsa-miR-661
- hsa-miR-665
- hsa-miR-6720-5p
- hsa-miR-6749-3p
- hsa-miR-6792-3p
- hsa-miR-6795-5p
- hsa-miR-6801-3p
- hsa-miR-6810-3p
- hsa-miR-6812-3p
- hsa-miR-6819-3p
- hsa-miR-6829-5p
- hsa-miR-6849-3p
- hsa-miR-6860
- hsa-miR-6876-5p
- hsa-miR-6877-3p
- hsa-miR-6884-5p
- hsa-miR-6885-5p
- hsa-miR-6887-5p
- hsa-miR-7109-5p
- hsa-miR-7156-3p
- hsa-miR-7160-5p
- hsa-miR-762
- hsa-miR-766-3p
- hsa-miR-8077
- hsa-miR-939-3p
